Gene set: PARD6B
Species: Homo sapiens
Database: Harmonizome dataset Pathway Commons Protein-Protein Interactions
Description: par-6 family cell polarity regulator beta. This gene is a member of the PAR6 family and encodes a protein with a PSD95/Discs-large/ZO1 (PDZ) domain, an OPR domain and a semi-Cdc42/Rac interactive binding (CRIB) domain. This cytoplasmic protein is involved in asymmetrical cell division and cell polarization processes as a member of a multi-protein complex. [provided by RefSeq, Jul 2008] (NCBI Entrez Gene Database, 84612)
Link: http://www.ncbi.nlm.nih.gov/gene/84612
Set type: interacting protein
Association: protein-protein associations from low-throughput or high-throughput protein-protein interaction data
Measurement: association by data aggregation

Genes (63):
- APP (amyloid beta precursor protein)
- ARHGEF2 (Rho/Rac guanine nucleotide exchange factor 2)
- BAG5 (BAG cochaperone 5)
- CCDC88A (coiled-coil and HOOK domain protein 88A)
- CDC37 (cell division cycle 37, HSP90 cochaperone)
- CDC42 (cell division cycle 42)
- CRB3 (crumbs cell polarity complex component 3)
- CYFIP1 (cytoplasmic FMR1 interacting protein 1)
- CYFIP2 (cytoplasmic FMR1 interacting protein 2)
- DCAF7 (DDB1 and CUL4 associated factor 7)
- DMBT1 (deleted in malignant brain tumors 1)
- DNAAF10 (dynein axonemal assembly factor 10)
- DNAJA1 (DnaJ heat shock protein family (Hsp40) member A1)
- DNAJA2 (DnaJ heat shock protein family (Hsp40) member A2)
- DNAJB1 (DnaJ heat shock protein family (Hsp40) member B1)
- DOCK7 (dedicator of cytokinesis 7)
- HSP90AA1 (heat shock protein 90 alpha family class A member 1)
- HTRA1 (HtrA serine peptidase 1)
- KBTBD7 (kelch repeat and BTB domain containing 7)
- KIF23 (kinesin family member 23)
- LLGL1 (LLGL scribble cell polarity complex component 1)
- LLGL2 (LLGL scribble cell polarity complex component 2)
- MARK1 (microtubule affinity regulating kinase 1)
- MARK2 (microtubule affinity regulating kinase 2)
- MARK3 (microtubule affinity regulating kinase 3)
- MARK4 (microtubule affinity regulating kinase 4)
- MYO10 (myosin X)
- NIPSNAP1 (nipsnap homolog 1)
- NIPSNAP2 (nipsnap homolog 2)
- NPM1 (nucleophosmin 1)
- NRF1 (nuclear respiratory factor 1)
- NUDC (nuclear distribution C, dynein complex regulator)
- PALS1 (protein associated with LIN7 1, MAGUK p55 family member)
- PARD3 (par-3 family cell polarity regulator)
- PARD3B (par-3 family cell polarity regulator beta)
- PARD6A (par-6 family cell polarity regulator alpha)
- PARD6G (par-6 family cell polarity regulator gamma)
- PDRG1 (p53 and DNA damage regulated 1)
- PIH1D1 (PIH1 domain containing 1)
- PNMA1 (PNMA family member 1)
- PNMA2 (PNMA family member 2)
- PRKCG (protein kinase C gamma)
- PRKCI (protein kinase C iota)
- PRKCZ (protein kinase C zeta)
- RAC1 (Rac family small GTPase 1)
- RAD18 (RAD18 E3 ubiquitin protein ligase)
- RAPGEF2 (Rap guanine nucleotide exchange factor 2)
- RASSF8 (Ras association domain family member 8)
- RHOQ (ras homolog family member Q)
- RPAP3 (RNA polymerase II associated protein 3)
- SQSTM1 (sequestosome 1)
- STUB1 (STIP1 homology and U-box containing protein 1)
- SUGT1 (SGT1 assembly cochaperone of MIS12 kinetochore complex)
- TCP10L3 (t-complex 10 like 3 (pseudogene))
- TIMM13 (translocase of inner mitochondrial membrane 13)
- TSC1 (TSC complex subunit 1)
- TUBG1 (tubulin gamma 1)
- UBC (ubiquitin C)
- WDR83 (WD repeat domain 83)
- YWHAB (tyrosine 3-monooxygenase/tryptophan 5-monooxygenase activation protein beta)
- YWHAE (tyrosine 3-monooxygenase/tryptophan 5-monooxygenase activation protein epsilon)
- YWHAH (tyrosine 3-monooxygenase/tryptophan 5-monooxygenase activation protein eta)
- YWHAZ (tyrosine 3-monooxygenase/tryptophan 5-monooxygenase activation protein zeta)
